Organism: Canis lupus familiaris
Source: Gene Ontology annotations
Aspect: biological process
Evidence codes: IBA biological aspect of ancestor; IEA electronic annotation

Genes annotated directly (1):
- FYCO1 (FYVE and coiled-coil domain autophagy adaptor 1): involved in, IBA; IEA

GO term: plus-end-directed vesicle transport along microtubule
The directed movement of a vesicle towards the plus end of a microtubule, mediated by motor proteins. This process begins with the attachment of a vesicle to a microtubule, and ends when the vesicle reaches its final destination.
Identifier: GO:0072383
Synonyms: microtubule plus-end-directed vesicle localization
Parent terms: is a vesicle transport along microtubule; is a plus-end-directed organelle transport along microtubule
